Gene set: regulation of synaptic transmission, cholinergic (GO:0032222)
Species: Caenorhabditis elegans
Database: WormEnrichr library GO Biological Process 2018
Set type: genes annotated to a Gene Ontology biological process

Genes (13):
dyb-1, dys-1, gar-2, gbb-1, gbb-2, goa-1, mef-2, nca-2, ric-3, unc-10, unc-122, unc-75, unc-77
